Gene list: GOBP_POSITIVE_REGULATION_OF_SPINDLE_ASSEMBLY
Species: Homo sapiens
Database: MSigDB 2026.2.Hs, GO biological process
Description: positive regulation of spindle assembly
Exact source: GO:1905832

Members (8):
- CPAP (centrosome assembly and centriole elongation protein)
- DYNC1H1 (dynein cytoplasmic 1 heavy chain 1)
- GPSM2 (G protein signaling modulator 2)
- MAPK15 (mitogen-activated protein kinase 15)
- NUMA1 (nuclear mitotic apparatus protein 1)
- SASS6 (SAS-6 centriolar assembly protein)
- SPAG5 (sperm associated antigen 5)
- STIL (STIL centriolar assembly protein)
